Organism: Homo sapiens
Source: Harmonizome dataset Reactome Pathways 2014
Set type: pathway

Genes (18):
ANGPT1, ANGPT2, ANGPT4, DOK2, GRB14, GRB2, GRB7, HRAS, KRAS, NRAS, PIK3CA, PIK3CB, PIK3R1, PIK3R2, PTPN11, SHC1, SOS1, TEK

Gene list: Tie2 Signaling
Link: http://www.reactome.org/PathwayBrowser/#/R-HSA-210993
